Cell type: sacral dorsal root ganglion BRN3A neuron, peripheral nervous system
Species: Homo sapiens
Database: Human Reference Atlas ASCT+B tables
Located in: Sacral dorsal root ganglion
Organ: peripheral nervous system
References: Rostock (2018) https://doi.org/10.1016/j.neuroscience.2017.11.047; https://doi.org/10.1016/j.neuroscience.2017.11.047; Schonemann (2012) https://doi.org/10.1210/en.2011-1545; https://doi.org/10.1210/en.2011-1545; Haberberger (2019) https://doi.org/10.3389/fncel.2019.00271

Protein markers (1):
- POU4F1 (POU class 4 homeobox 1)
